GO term: gamma-aminobutyric acid:proton antiporter activity
Species: Danio rerio
Database: Gene Ontology annotations
Description: Enables the transfer of a solute or solutes from one side of a membrane to the other according to the reaction: 4-aminobutanoate(out) + H+(in) = 4-aminobutanoate(in) + H+(out).
Identifier: GO:0140800
Parent terms: is a proton transmembrane transporter activity; is a gamma-aminobutyric acid transmembrane transporter activity; is a secondary active monocarboxylate transmembrane transporter activity; is a amino acid:monoatomic cation antiporter activity
Aspect: molecular function
Evidence codes: IEA electronic annotation

Genes annotated directly (1):
- si:dkey-126h10.1 (si:dkey-126h10.1): enables, IEA
